Organism: Homo sapiens
Source: DGIdb

Targets (4):
- NFE2L2 (NFE2 like bZIP transcription factor 2): DTC
- RORC (RAR related orphan receptor C): DTC
- GPR35 (G protein-coupled receptor 35): DTC
- AR (androgen receptor): DTC

Compound: 2,4-DINITROPHENOL
